Organism: Mus musculus
Source: singleCellBase
Tissue: Peritoneum

Markers, PMID 31959973 (4):
- Adgre1 (adhesion G protein-coupled receptor E1)
- Csf1r (colony stimulating factor 1 receptor)
- Gata6 (GATA binding protein 6)
- Timd4 (T cell immunoglobulin and mucin domain containing 4)

Cell type: Macrophages, Peritoneum
Subtypes: Tissueresident peritoneal macrophages
Papers: Select autophagy genes maintain quiescence of tissue-resident macrophages and increase susceptibility to Listeria monocytogenes
